cellular response to leptin stimulus
Gallus gallus, Gene Ontology annotations

Any process that results in a change in state or activity of a cell (in terms of movement, secretion, enzyme production, gene expression, etc.) as a result of a leptin stimulus. Leptin is a hormone manufactured primarily in the adipocytes of white adipose tissue, and the level of circulating leptin is directly proportional to the total amount of fat in the body. It plays a key role in regulating energy intake and energy expenditure, including appetite and metabolism.

Identifier: GO:0044320
Parent terms: is a cellular response to hormone stimulus; is a response to leptin
Child terms with annotated genes: leptin-mediated signaling pathway (7)
Aspect: biological process
Evidence codes: IDA direct assay; IEA electronic annotation

Genes annotated directly (1):
- LEP (leptin): involved in, IDA (occurs in hypothalamus) PMID:15907812

Genes annotated directly: involved in, IEA (4):
- NR4A3 (nuclear receptor subfamily 4 group A member 3)
- PID1 (phosphotyrosine interaction domain containing 1)
- STAT3 (signal transducer and activator of transcription 3)
- INHBB (inhibin beta B subunit)

Further genes annotated to more specific terms (5):
- BBS4 (Bardet-Biedl syndrome 4)
- LEPR (leptin receptor)
- MKKS (MKKS centrosomal shuttling protein)
- SIRT1 (sirtuin 1)
- UGCG (UDP-glucose ceramide glucosyltransferase)
